Organism: Homo sapiens
Source: GTRD 20.06 (part 3 of 3)
Method: at least one ChIP-seq meta-cluster of the factor in the promoter, -1000 to +100 bp from the transcription start site

Bound genes, continued:
DUS1L ENSG00000231461 LINC01395 NUBPL AC010719.1 CCDC54 AC079305.1 E2F3 PTRHD1 PLCD1 ENSG00000282774 CCNE2 ZNF252P ENSG00000230030 KRT4 BBS9 THAP4 CACNA2D1 F12 RPAP3 ENSG00000250986 ATP2A2 RUFY2 TRIM32 U2SURP
AGBL1-AS1 AP001625.2 AC103853.1 ENSG00000279334 KRTCAP3 POLN MT-TP MYO19 AC026785.2 AC005899.5 CENPH RNU6ATAC12P JPH1 PPP1R9A-AS1 ARID4B VPS8 EXTL3 B3GALT6 MIER3 PTH2R LSM5 VPS13B-DT LOC124900824 ENSG00000225904 RPLP0P3
SLC9A9 ZNF708 AC091133.1 AL731577.1 AP001970.1 IMPA1 TOB1-AS1 ZFHX4 NSMF CCDC97 ENSG00000224237 DUT AC138123.1 MSI2 RPL26P29 CD86 AC093249.2 LINC02248 UBE2N HMGCS1 AC104233.1 MTND6P18 FAM174A HOXA5 ATP6V0D2
B9D2 RNA5SP336 ZFPM2 CD7 AL157871.5 MIR4521 ENSG00000272205 FIBP AC110716.1 ENSG00000279591 ENSG00000213036 G2E3 URGCP-MRPS24 RNU6-681P URAHP RPL12P36 CACNA2D1-AS1 C1orf174 CCDC85B MRPL38 HDC LINC00635 TSNARE1 PFDN1 PCCB
ZNF736 SCIN NUP88 SYTL1 RNU6-215P SBF2 AL008721.2 SNORD36B ENSG00000226790 EPPIN-WFDC6 INSYN2B AC017067.1 CREG1 FADS3 ENSG00000270352 QTMAN ZKSCAN2 CNGB3 BEND7 RRM2B SPINK1 LGALS8 PDLIM1P3 RPLP2 ARID1A
GLYR1 FBXL7 CDC42SE1 ZNF12 AL162574.1 TMBIM1 RPPH1 SHARPIN LINC00160 RPH3A RNU6-148P INTS13 BLOC1S5 ZNF25 ABCA9 CTSS BHLHE22-AS1 KCNE2 VPS13C PTS TVP23A AF212831.1 RPL23AP79 ITGA2-AS1 STXBP5-AS1
GATB NDUFA6 AC009779.5 ENSG00000235454 CIMIP2B MAML1 TKFC PLLP ENSG00000256293 ENSG00000236790 MIPOL1 KIAA1958 RNA5SP347 HEATR9 AC078777.1 MIR511 AC022087.1 FLI1 TMEM63B ZSCAN2 SHF ENSG00000245904 ERBB2 ENSG00000214900 LINC00302
ENSG00000279021 PHF13 OR5AP1P AL133163.2 MIR6833 TENT2 RMDN1 PJA2 TMEM8B FNTB EBAG9 PITPNM2 GNA13 CLIC3 DUSP26 LOC124901051 SYT14 AGPAT1 HEATR6 SLC12A7 ENSG00000230124 ENSG00000226554 ENSG00000248840 RXRA ENSG00000227078
POLR3A TSPOAP1-AS1 CGAS ENSG00000241846 LINC02626 IKZF4 TOP3A HMBOX1 TMBIM6 ACVR2B-AS1 THRA CPSF1 FMOD MECOM VSIG10 ENSG00000254225 ENSG00000270506 MKNK1 ENSG00000249031 TRMT1L FMNL3 ZNF200 AKAP12 ENTPD6 RNA5SP232
WDR41 NAA30 E2F4 RPS15A ALDH1A3 NEDD4L LINC02312 CDK17 AP005262.2 KLHL24 LINC02742 WBP2P1 REEP3 SNORA70G RRAS LYPLAL1-DT KAT7 ENSG00000272933 STRBP LOC102723834 ENSG00000254305 MTCH1 TNRC6A RPL37P25 TMX3
PARP6 TJP3 TMEM117 PLCE1-AS2 CNOT9 SRP19 COPS5 ZNF148 PCDHA14 RPL10AP6 NDUFA10 CYCSP53 MIR3663HG SNORD3J TMEM268 ENSG00000237285 ENSG00000224896 ZBTB3 CLDN3 LOC124900375 EIF3L HES7 ENSG00000250956 TIALD OLIG3
PDGFD GOSR1 ASPG ENSG00000281613 MIR629 POGZ DYRK2 ANKRD49P2 H2BC26 SLX4IP RNU6-925P PPP1R1C CHRNB1 RAB34 SVIP ENSG00000251151 SMARCA2 EIF2A RAB20 FAT3 LOC105375268 EDARADD ENSG00000259232 STARD3NL ADAM32
SMIM11P2 HECW1-IT1 MYH9 HINFP RNY1P10 ALKBH3 ENSG00000275328 LOC105377853 MIR6759 LOC124904580 AC019197.1 CCT6B RPS17P2 LNC-LBCS SMAGP LOC124904710 AL691403.2 MIR1252 MT-TL1 FBXO31 EYA1 EWSR1 MCTP1 ENSG00000280326 VSNL1
SLC6A4 KPNA2 LINC01535 TTC36 EHHADH KRT2 PRKCD MCM10 MIR541 GOLGA2P5 RLIG1 ETV1 TDRD10 METTL22 PAAF1 HMOX1 AC025265.2 MIR3613 LIMD1 AL137798.1 ZNF692 ACOX1 DPYS TRGVB AP001442.1
MIR486-2 POLR1A MIR6827 ENSG00000233021 RNU6-602P FIRRM PARL ENSG00000234476 GTPBP4 TGM1 GNAT1 SLC25A40 ZNF234 ZNF607 RN7SL356P Z98752.1 ENSG00000221891 C6 COL1A2 ALDH18A1 AC103681.2 AC090115.1 EBF4 ENSG00000231923 MIXL1
ANK3 GPR4 SRCIN1 ENSG00000242163 LINC03016 AC121493.1 MCIDAS ACADVL MRPL39 RNA5SP300 SLC29A1 ENSG00000239332 MORC1 ANKRD2 PIP4K2B STX18-AS1 TMEM212 CEP350 SPAG17 RPS29P14 DNAJA4 CDC73 PIK3CB RASA1 ENSG00000273049
ABCG4 POU6F2-AS1 MYL5 ENSG00000188646 AC032019.1 ENSG00000213925 RNU4-89P ENSG00000206144 AGBL5-AS1 LOC105374088 SLC39A4 ESRRB GPIHBP1 AGBL2 MAX-AS1 GJD4 SLC25A44 RCN2 ENSG00000257323 KCNH1 ENSG00000264589 PDE4B PHLPP1 NPL SLC25A46
COMMD6 SLC25A48 ZNF518A PSMD14 KNG1 CHAF1A CFAP418 PSMB6 ENSG00000272273 PMFBP1 NIPAL3 ENSG00000255198 TOGARAM2 BX470209.2 CMPK1P2 ENSG00000202512 AEBP1 TMEM266 LINC03033 TRAM1 CD44 ADAMTS6 AL365356.1 THEM4 LOC646012
ALG10B FAM114A2 AC093292.1 MIF UBXN1 TMC8 GIP RPTOR ENSG00000253929 RBIS ENSG00000283430 SPAG5 RNU6-82P ENSG00000230289 ENSG00000234219 VRK3 TSPAN17 TPST2P1 RNU6-100P RPL6P31 MAP3K12 LOC105374114 EPOP EIF1AD KLHDC8A
EXOSC3 ENTPD5 ENSG00000271423 IGLV6-57 CACNB3 COPB2 AP5Z1 RAB25 ENSG00000131152 CYP4X1 DENND2B ENSG00000237685 GABRA5 EDEM3 MIR30B C6orf62 ZNF596 ST6GALNAC4 RN7SL811P BTC PCDHB4 ENSG00000283533 C4BPA RPL7 AC079315.1
METTL2A LEO1 EXT2 FEN1 C10orf88 MIR3189 SLC26A6 CRIPT CRYBB2P1 KRTAP2-3 DESI2 AC114877.1 TCEA2 AL357568.2 CLK2 LOC107987142 LINC00856 SNRPEP8 ENSG00000232220 STIL RPL36AP20 RN7SKP11 MRPS18C RBM14-RBM4 PDZD7
MTATP6P27 AF001548.2 TF CFAP221 MARK3 PSMD11 DNM3 AC051619.8 SPAG1 LENG8 ENSG00000224669 IQCK-AS1 ANXA2 RSPO2 MTCO2P11 ITSN1 SEMA5A LINC01844 MATCAP1 SLC60A1 ZNF410 MCHR1 ENSG00000233499 IL33R DHX38
CRADD AL160408.5 MACC1 WLS REDIC1 LOC105376314 TNC ATP13A1 DSCR8 ANKZF1 CIMIP7 LINC01339 FBXO33 NMT2 SCN3B GPATCH4 HLF ENSG00000259433 SNORD28 RPAIN AC010976.1 ENSG00000177418 AC087276.3 ENSG00000116957 CDK5RAP2
TRGJP PFKP-DT DYNLT4 SLC27A1 AL772202.1 HACL2 TECPR2 KLHL10 ZNF207 ABCA6 FAM107B AL645608.2 ROR1-AS1 MTR BCAS1 TESMIN DNAJC17 MRPL58 ENSG00000229048 ENSG00000266648 ENSG00000255780 ENSG00000280120 ENSG00000227440 FAM131B-AS2 AC005323.1
SPG11 LAMA4 ST8SIA1 LRRC37A3 HSPB2 EIF3LP1 IER5 SLCO2B1 ENSG00000214041 PPIAP75 TSPAN1 RPL26L1-AS1 UTP6 HMGA2 LINC01782 PTGR1 MPG GNRHR2 HACE1 FSHB TACR2 TMEM236 CCNJ LMCD1 GLYATL2
ENSG00000230444 CCDST LOC102724220 RNU6-509P AL513304.1 MIR1251 AC018814.1 EIF4A2 AC019254.1 ENSG00000275359 APBB1 SNX22 NDUFAF6 LINC03034 MTND5P7 KANSL1-AS1 ISG20L2 ENSG00000251066 MAPK6-DT PIK3C2B RN7SL473P SAP30L-AS1 SLC44A3 MTND4LP9 PCAT5
NEU4 SECISBP2 FAIM PARP10 LINC02907 NAGLU ELMO2 RN7SL864P ENSG00000256448 AATBC ENSG00000270874 LOC100507053 PROCR HSP90B1 ZNF573 LOC100419775 TANC2 MTRF1LP1 FMN2 WDR73 PPP3R1 OSBPL3 B9D1 OR8I2 ZC3H3
AC060766.6 NSFL1C TUBA1B AC105031.2 RPL32P18 ME3 ENSG00000275138 SLC35F4 MYCBP2 PRCC RPA1 PMS2CL GALNT17 IL10RA SVOP CNTRL MRPL21 AL138830.1 ANAPC7 ETV4 CHLSN AL034546.1 RNU6-263P LOC124901355 PFKM
AC124944.1 UBR7 LOC101928682 BTBD19 NDUFS2 ENSG00000234758 WNT7A GBP1 MED17 PATL2 C1S GANAB MBD5 GPR183 HOXB-AS1 LINC00877 LMO4 PDE2A MRPL49 TM9SF2 CCDC81 RNPS1 TBK1 ERCC6 ENSG00000253264
USP13 NDUFA13 ZSCAN31 RC3H1-DT PAPPA2 CD55 IFT56 PRR14 SYPL1 MEF2C-AS1 TMEM44 VPS18 MATN2 ENSG00000259522 CENPF PXDNL MRPS31P5 MADD LINC00943 SNORA63B ZNF627 CCND3 AP003086.2 CLPB MIR8087
MLYCD NFASC ZCCHC7 AC079174.1 ZBTB41 PRR23B ENSG00000267471 KIAA1328 ATP6V1G3 SOX2-OT BCHE NKIRAS1 AC078795.2 LOC124906209 RN7SL3 AP000879.1 FLJ38576 NRDC LNPK IMMP1L PCDHAC2 ENSG00000270269 FBXW8 PIGL LINC01011
EP300 AL359232.1 ENSG00000251680 UBN1 MIEF2 AC009075.1 KRTAP19-9P FCGRT NT5C PLCH1 ENSG00000270441 ENSG00000240036 AC004888.1 MIR5087 PHKB ENSG00000224783 TRIP4 CD14 TENT4B CLXN LINC00971 DDX18 HSD17B2 RNU6-67P CCDC198
TAPBP MINDY1 SLC45A4 LINC02579 ENSG00000281938 ENSG00000181097 SLC1A3 LCOR RRP15 PEX19 ZNF432 ENSG00000216324 SPACA6 KLHDC4 CUL4A FSCN1 IGF2R SLC1A6 AKR1B1 SLC4A7 HSPB3 ENSG00000228118 NFKBIA TOX2 NR4A2
MIR1915 RPL34P16 ENSG00000272869 AL592166.1 PTBP3 LOC101928965 RBMXL1 ENSG00000253385 MAGIX JAK1 SAR1B GFOD2 SNORD118 ENSG00000237107 RPS24 GABPB2 ZNF839 POLR2H RNU7-46P NBEA PSME4 OGFOD2 ARHGAP19 RPL35AP10 ENSG00000279806
LSAMP ATP6V1D BCL2L11 AC112211.1 NPM1P17 LY6D RSL1D1 SREBF2 MFAP1 LOC124905067 ORC5 HNRNPH1 ENSG00000272762 PCBP3 NDUFA6-DT C21orf58 PRCD DNAJC1 RN7SL851P RNU105C KRT6A ENSG00000279550 KRTAP2-2 REELD1 ENSG00000275029
CENPU ARCN1 CLDN11 WDR20 BTBD3 CUL5 ENSG00000283221 WIPI2 ENSG00000250068 CUBN MMP24 ACAT1 DPEP1 ENSG00000258955 AC011676.1 SVOPL LZTFL1 AL136141.1 BBS5 AC011495.2 RPS8 EP400 LOC402279 GSTZ1 ENSG00000263862
ADAMTS19 IL17F WWP2 CSPG4BP CINP RPL35AP18 LINC02303 TAC4 GRINA ENSG00000229928 MED28P3 MAGI3 RPN1 CACYBP ENSG00000226781 AC073896.5 LYRM9 ENSG00000242507 PROSER2 SLC34A1 CCDC88A PDK2 ENTPD8 LIG3 MIR5681B
MAEL SCAI ENSG00000247311 ZNF620 LOC101929566 AC051619.4 TOPBP1 SPATA24 EFCAB13 A1CF ENSG00000258685 LRRK1 PTEN ENSG00000279154 MIR3143 SOX5 GRB7 RN7SKP262 AC078802.1 CLK3 STN1 NDUFA11 RDM1P5 ENSG00000260590 AC010654.1
AP003393.1 PRR14L CUEDC1 STON2 TAF1A LINC01689 AC009159.2 RPL32 PID1 RNU6-1274P RPL27 PATJ ZNF3 DPYSL3 LOC105375233 LINC02070 BMF ETNK1 GSAP RPL35A ATAD3A PRELID3B MORN3 SUGCT ENSG00000259425
MTHFS MPHOSPH9 Z82214.1 HOXC10 SPIDR ENSG00000213604 ALG10 NF1 TARS2 MVK AC024681.2 PDE5A UTP18 SNHG26 IL20RB MTCO3P9 KLF6 PLPP5 MTCO3P38 LDLRAD3 IRF2BP2 TAF1D NDUFAF5 LETM1 MOG
RBBP5 DENND1B ZHX1-C8orf76 MIR4497 DYNC1H1 FJX1 RNU6ATAC11P FANCD2 ENSG00000250417 ARRDC3 YAP1 AC079915.1 ENSG00000196295 PANK1 ENSG00000227173 ENSG00000261226 MTIF2 ACHE DOCK9 HSPB8 IGF1R SOX9-AS1 ANLN TMOD2 CMTM4
SNORD114-15 ENSG00000213212 LOC101927468 CALB1 LZTS2 SMG6 TIMELESS MRPL53 ENSG00000218512 FGF13 ENSG00000217862 ENSG00000203804 SERF2 RPL17P35 ENSG00000257956 HOXA11 RNU6-1248P MIR1587 MIR554 RN7SKP94 ENSG00000184220 AC025580.3 PWAR1 URGCP TRIB1
SMARCD3 RN7SL36P ZFHX3-AS1 ETS2 SIGLEC7 AP2A2 ENSG00000253379 MIR7843 DIP2C RAB4A ZNNT1 LARP7P1 LINC00993 AC009320.1 WARS1 RPS10P13 NCK1 ASH1L ENSG00000259060 ENSG00000224307 MED11 ANXA1 RRM1 ZBTB21 PTGES2
DCAF6 ACVR1B PRPF38AP2 MIR4462 SPAG9 ENSG00000274004 GSE1 NR2F1-AS1 MTRR ZNF609 RN7SL507P FOXM1 DAP3 FAR1 UNC45A WFDC8 ENSG00000248278 TP73 FXR1 RPL31P19 MARF1 ENSG00000280245 MIR378H NBN MIR299
RPS26 RPL32P13 ENSG00000258563 TMEM131L CDKN2C SCAND1 ENSG00000226580 RNU6-101P ENSG00000269837 ENSG00000228330 AC009127.1 HNRNPUL1 MIR4753 CHUK AC106712.1 TMEM72-AS1 SLC17A9 FOLH1 ENSG00000253541 ENSG00000255182 ENSG00000233410 AL451074.5 ACTL6A SPX ENSG00000235808
ZFP36L1 UGGT2 ENSG00000260012 ENSG00000283376 FOXQ1 FANCA RAD51B PDE4DIP LIPF ENSG00000229892 PIK3AP1 CNDP2 RNU6-1236P SNRNP25 MYO15B POLR2B SETDB2 RABL3 SMIM13 PHF19 MCUR1 MSANTD2-AS1 ENSG00000254771 HCRTR2 HOXA2
RABGEF1P2 ZNF664 ZMYM2 TMEM97 S100P TUBBP6 MCAT COMTD1 LINC00862 AC026780.1 ENSG00000240132 NDUFB4P2 ENSG00000273570 ENSG00000254181 LINC02044 CROCCP2 TFAP2A RPL15 AC011595.2 LTA4H ENSG00000266202 CSTF1 ENSG00000258173 SFTPA1 OSGIN2
A1BG ENSG00000249333 LINC01845 LINC03007 ENSG00000255568 CCDC86 HDHD2 SIX1 AP003469.3 ZNF536 PPM1L OR52N2 ENSG00000261054 GIT2 TARBP1 SCOC TMEM132A CYP2C8 SELENOP PRRT1 TDRD6 SMG8 ENSG00000253438 IL23A AC055811.3
HGSNAT PENK-AS1 RCC2-AS1 HYI MBTD1 ZNF248 ENSG00000205424 FCAMR SLC19A3 ABHD10 LINC00671 CSNK2A1 PTPN12 QSER1 HMGN3 CSHL1 TXNRD1 DHRS11 ENSG00000235818 AQP6 ADAMTS7P4 SIRT1 GPR157 AC127894.1 SNORA49
NSRP1 COX6C TMEM39A C5 NSUN6 CCDC27 LYPLAL1 MTMR4 ENSG00000267599 P2RY1 ENSG00000218073 TP53BP1 CPLANE1 ITGB2-AS1 AP000781.1 LINC00574 RNU11-5P ENSG00000272741 RPS18P8 AC004461.2 LOC124902904 CREB5 NEMP2-DT ENSG00000244668 PRC1
MIR4491 ISYNA1 SNAP47 LAMC2 SLC37A3 ENSG00000278275 CD59 ENSG00000224121 AC083841.2 TEX41 ZNF782 CPNE7 REPS2 NCAPGP2 DARS1 ENSG00000271380 RNU4-46P ENSG00000245958 PIGO SNAI3-AS1 CRTC2 EMG1-1 ENSG00000276528 EPN2 SIPA1L1
SORBS2-AS1 MIR4472-1 ASB7 LOC124901037 RPS20P23 GBA1 LRRC26 ENSG00000238013 ENSG00000280439 FAM219B BLOC1S5-TXNDC5 ENSG00000197445 ENSG00000280150 PAX1 ENSG00000215146 ETFB CNKSR2 AC053503.5 TLCD3B IQANK1 ABCF2P1 ENPP4 RNF222 RAD51C ENSG00000233028
ADAMTSL4-AS2 SQLE-DT KIF16B STK11IP AC007491.1 SNHG17 ENSG00000203441 IFT27 PSMC2 ZNF770 MUC19 KANSL1L HNRNPA2B1 NBDY RNA5SP466 DGKA SEMA4B TXNRD2 NPHS1 UNC79 PHPT1 TMEM40 NOL4L CCNB3 AC021755.3
AL451140.1 ATP8B4 ENSG00000232259 SYNJ1 ENSG00000237775 SNORA21 AC104184.1 ENSG00000248740 MSL1 RPRD2 RNU6-564P DEPDC5 ENSG00000270258 WAC SFXN5 TMEM245 TAGLN PRKCI EHD1 RN7SL541P TMCC3 PLEKHH2 RN7SL612P RHCG BRPF3
ENSG00000246100 ENSG00000259251 ARHGAP26 AC004253.2 RHBDF1 ENSG00000261553 AC078905.1 IRF2 RTP4 ENSG00000227491 AC015845.2 MRPL19 AC254629.1 RNU6-486P BLTP2 VSX1 ANKRD16 MTUS1 ANK2 DDX5 UBAC2 PSTPIP2 AP003115.1 PKD2 AC093903.1
AC005332.1 AARSD1 METAP2 AC078880.2 PRRX1 AC008574.1 PRR5 LGMN ESM1 ABCA12 ENSG00000234041 ZFP69B ANAPC2 PRR11 VTRNA1-3 P3H1 ZNF587B PA2G4 MAP2K5 TRMT44 KRT18P51 DIAPH1 SENCR CPAMD8 TBCCD1
ENSG00000239293 AC068790.2 ENSG00000264148 ACSM1 ENSG00000213783 AMZ2 NPM1P23 FXNP2 FAM131A CCDC137 FAM215A OR4B2P ENSG00000202217 AC034102.3 LRSAM1 TMEM269 SUGP1 WNT10B TTC13 ADAM6 NUDCD1 PRKCQ-AS1 TMEM175 RCN1 HIP1R
SUPT20HL1 ENSG00000251730 PEX11A AC018521.2 WDFY3 NET1 RO60 SYNGAP1 ENSG00000280331 MGLL COP1 ENSG00000229738 FBXW11 PLSCR2 COPS8-DT MAGEF1 ENSG00000235035 ENSG00000255445 TMEM82 ENSG00000279958 COL16A1 ENSG00000273997 NBR2 PNPLA2 MAPK1
SPDEF TMEM129 LINC00592 OR2L2 RPS20 NIPAL2 AC110011.1 CCDC171 RAN ADGRF1 LINC00504 USP21 ENY2 LINC02395 RRP1 ZNF461 SELENOT MIR3689B RPL31P57 ENSG00000283245 ZNF737 CTTN RN7SL703P RNF44 TTC23
ENSG00000257897 ATP5PD LINC03042 PTK2 MRPL45 ENSG00000230191 TRMT1 UBE2G1 DOCK4 FREM1 C6orf52 WNT3 LINC02756 PCDHGA11 ENSG00000240535 SNX8 ETV5 RFX7 EML2 NDST2 IFI16 LOC124901221 NSUN4 AC012645.2 AOPEP
CTSA LINC02828 S100A13 TM4SF19-AS1 VPREB1 LSR TPP2 CDC25C UFC1 SNX5 CEP131 AC104012.1 S100A2 AL357793.2 CTNNBL1 SLC16A3 ENSG00000279157 MOK PCNX4 BAZ1B HSDL1 AKAP9 MARCHF2 DNAJA2-DT KARS1
LGR6 MED4 SIL1 RWDD4 SAP30L MRPL27 ENSG00000131982 SKA3 SULF2 RFFL FBXO38 CDK13 AC026356.2 VSTM2A SAXO1 KANSL3 FOXRED1 CFAP46 ENSG00000253348 BAIAP2 NAA60 ENSG00000226472 SEC24D MIR548BB SKAP1-AS2
OXR1 AC138761.1 UTS2B LINC01332 UNKL TLCD4 SMIM30 ZNF646 AC091563.1 ENSG00000220739 ENSG00000254976 GNMT LINC01044 LOC100421259 EPHA4 DAGLB AL512785.1 ECI1 SHANK2 GUSBP2 TMPRSS7 TAGLN2 LCN15 MIR1295A FGF12-AS3
TMEM38B CD300LD-AS1 DMAP1 AC096642.1 SUCO SCN2A RNU6-680P AC139768.1 LINC01684 SP9 UBXN2B SPATS2 LINC01641 PLEKHA7 ENSG00000258120 DDX60L TEFM CCAR2 SYNGR1 INHBA RTN4 NR1I3 KTN1 RRAGC AC012464.2
EOLA2-DT ENSG00000237021 MRPL50 ZNF568 SLC8B1 TMEM14C DDX54 AP000350.5 MIR4664 CYP11B1 PLCZ1 USP6NL GPR137 AC022098.2 AC083843.2 SLC28A2 LOC646548 MRPS11 PRDX3 ENSG00000233943 PSMD2 DOCK7 ISL2 TRIM27 METTL9
FN1 ENSG00000264914 DDC MDM4 ENSG00000254879 GM2A PRKAR1A MRO RAB10 NUP50 SYNE2 LOC100506869 TRIM44 TMEM131 SLC27A3 GLIS2 PPARGC1B ENSG00000258970 ENSG00000238165 LUZP2 RYR2 DHX35 ENSG00000238022 UQCRB RNA5SP304
AC012150.2 BAHD1 INO80B ENSG00000279233 IL18R1 MTHFSD BTAF1 ENSG00000224187 SPART ENSG00000258590 ENSG00000280037 TESK1 AC008780.1 GORAB ENSG00000236277 PSPH ACTA2-AS1 DDHD2 RBM17 EID3 SLC26A8 TOR1A AGBL5 MYH15 RNU4-25P
LGI4 GNAL FAR2-AS1 MIR770 ANKRD11-DT NOVA1-DT SORL1 RPS21 ZPR1 MFSD1 USE1 HDAC3 RGL2 TMPO-AS1 RPLP0 RN7SL505P HDAC6 DLG4 IGHMBP2 ADGB-DT PSMB3 LOC100129589 SMG7-AS1 LELP1 RNA5SP327
EPC2 ENSG00000282381 SDE2 AC010319.3 ZNF295-AS1 UBBP4 KCNJ5 ENSG00000248222 MIDEAS-AS1 DGCR11 NABP2 LINC02955 ENSG00000251463 STRN3 ENSG00000280438 NUCKS1P1 PRXL2A ACKR2 IGDCC4 KCNIP2 UBL7 CHN2 ING1 COX14 EXOC2
RPS6KA4 EFEMP1 UGT1A5 UCHL3 FOS EPS8 ADAMTS7 MIR623 STEAP1 PCSK1 PTDSS1 ENSG00000279600 VN1R66P ANKRD52 DPPA3P7 PAX9 PFKP ENSG00000255714 CTB-30L5.1 ENSG00000234338 CEP104 ENSG00000274310 VAMP8 REN ENSG00000266208
ADAMTSL5 RNF224 LINC01671 MIR5093 TRIM55 ENSG00000265453 ENSG00000260702 GMPPA ENSG00000224701 VPREB3 PPARGC1A LINC02749 RPS10P12 ENSG00000262703 ZNF614 ZNF20 ATMIN RNU6-425P SEMA6A-AS1 NPAS3 RAB14 FAIM2 ENSG00000253617 CREBBP COL4A2
ENSG00000154874 CBY1 ACACA ARHGAP27 AL023881.1 ADK TFDP2 ENSG00000243402 CTSH RN7SL743P AC027644.3 SLC28A1 ENSG00000250618 DRG2 DZIP3 AC005256.1 ZNF550 POLE3 RNVU1-3 AC011773.2 H4C2 ENSG00000241499 ACAP3 LINC00852 MTLN
C10orf95 HGS SUSD4 ENSG00000258674 ZNF32 TRIML2 ENSG00000249338 IL6 INO80 IGLV1-40 SRP54 FSD1L PWWP2A ENSG00000244076 ITGA7 RIMS1 AC026336.2 SPOP DPH1 SF3B6 EHF GYS1 SYBU PKD1L2 ENSG00000281162
VIM-AS1 FBLN5 AL161734.1 AC026353.1 RN7SL321P ENSG00000276185 XXYLT1 CD46 CCT5 TAP2 NRL C11orf52 ENSG00000213881 ZDHHC6 NEK6 ENSG00000247844 GRID2 ZNF407-AS1 AL353708.1 ITGBL1 PCTP AL392172.1 PLK4 ERGIC1 RAI14
SEC61A2 DNAJA1 EMSY ENSG00000181741 KLHL8 TULP4 ENSG00000204403 MRRF MSH5 ENSG00000258288 CARS2 RNU4-86P LOC100887080 ENSG00000249290 RASA2-IT1 FKTN-AS1 SEC31B NUP37 UBE2F RUNX1T1 S100A3 DRD5 DCLK3 ARSI ARHGDIA
ENSG00000257680 RAB43 ENSG00000225392 CTDSPL2 LIPM MRAS ACSL6-AS1 IDH3A AC244093.4 MTOR AC073263.2 ID2-AS1 INO80C PITX3 NES SEMA3C TWSG1 RPL22L1 BAZ1A DYNLT2B ZNF852 ENSG00000278963 TMEM222 ENSG00000249406 ENSG00000279631
NVL TMCC2 PFDN5 CLGN ENSG00000278400 GPR15LG PMP22 ESPNL METTL25 COXFA4 SLC17A8 POU5F1P4 ACKR1 GLT8D2 SRGAP2 COQ4 UBE2D4 PLEKHO1 AL606468.1 ARL8A AC091887.1 LOC124900536 ENSG00000247570 LOC124903629 RPL21P76
PLAU HAUS4 DUSP23 AL096701.3 ODF2 IL1RAP DUSP14 CTNNA2 IGSF23 ZSCAN18 CLMN PRDX5 KCTD5 SRRM2 ANKRD19P COLCA1 SHKBP1 ENSG00000255469 MIR3913-1 AC022079.2 ENSG00000225906 NUP35 ENSG00000278026 AC023034.1 AC137590.2
PAWRP1 ENSG00000258101 ENSG00000223605 EXOC4 RNU6-373P UNC13B NUTM1 CYP1B1-AS1 ENSG00000230185 SNCG PDGFRL YPEL2 ENSG00000237126 FCHSD1 KIAA1614 RARS1 AP000786.1 SPHAR FOXP1 AC005009.1 ZNF491 SLC15A3 OVOS2P AC087477.5 RND2
AC113192.3 FKBP11 OPTC GRM4 COMP PGBD4 HEATR3 SRL ENSG00000197943 HVCN1 ABHD14A-ACY1 ENSG00000238042 TLK2 ENSG00000213587 ENSG00000241879 ETHE1 DBF4 AC004160.1 MIR2117HG LINC02388 ZFAND2A ENSG00000186448 MUC4 CORIN ENSG00000234071
AC009137.2 ACOT2 MIR4446 MTMR9 FLYWCH1 ATP10A ENSG00000240800 ADCY6 ACADS HBEGF AC135012.1 NPEPPS LOC112268276 ROR1 RPL5P32 ENSG00000254119 RPS23P1 PTPRG ARPP21 ENSG00000259192 POC5 LINC01692 AC025300.1 ATXN2 CPVL
FAM149B1 ENSG00000228657 ATP1B3 DDX3X CARD11-AS1 PTMA TRBV5-5 LINC02461 CD1C PCNX1 RN7SKP23 PCDHA12 COPZ2 CCDC59 RPL21P88 ZBTB14 IKBKG MAP1LC3B SNORD57 F2 RPL7L1P16 ENSG00000265693 ISCU CYTIP ANKRD55
SNORA78 JSRP1 AC017083.1 SLC9D1 ENSG00000275725 RNU7-67P FMO8P TEX53 LRP6 OAF FGF19 EML1 TOP3B EEF1D ZNF222 AC063947.1 C10orf88B AC004943.1 H2AC2P BECN1 CRIP3 MIR3666 NXPH1 HHATL-AS1 ENSG00000277966
MTND6P19 TMEM183A ALCAM MCRIP1 DDX20P1 C11orf91 NME4 AC127002.2 LINS1 ZNF394 MTFR1L MEGF11 NEMP1 RAMP1 LINC02914 AC007336.2 PATE2 DPCD SNORA63 ENSG00000234775 ENSG00000232925 AC244517.12 LOC105375878 AL627171.1 TMEM70
KRT86 CARD8 TFCP2 AKR1C3 NEK2 ANKLE2 ENSG00000279593 CNTN4 ENSG00000233111 AC007638.1 LOC124900226 FAM151B-DT RAPGEF1 AC091564.6 LINC00376 ACAD9 AL034428.1 ENSG00000256030 SUPV3L1 SF3B3 RPL21P112 ODF2-AS1 RPL10A INTS8 PLXNA2
MIR1282 ENSG00000279772 SCGB1D5P AC008825.1 NFS1 EFCAB10 AOAH-IT1 ENSG00000243225 RIPK3 ATP6V1E1 SETD3 C7orf78 TMEM68 DSP-AS1 MPZ RNU6-766P SRGAP3 HAL ENSG00000260545 LINC02104 OAZ1 ESR2 CHCT1 ENSG00000250536 LHX9
LINC02453 PPIP5K2 LTB SMARCD2 PPFIA4 DPAGT1 GBP5 SETD1A FCRL6 CALCA FIMP1 TRIM64C MORN1 LINC02122 ENSG00000214659 HECTD2 ENSG00000230258 MASP1 GOLT1A AC091053.1 PEX12 HES1 PIPOX LINC02758 ISLR2
ADTRP RN7SL255P ST7-OT4 TRIM25 PIGP WHRN SYCP3 LINC00174 VPS13D RBM4B ATL2 ENSG00000254979 DAAM2 TGFBRAP1 NIPAL1 LINC03013 ENSG00000225969 HDAC2 GBGT1 RNA5SP76 TBC1D2 CHKB YKT6 NRROS PDZD2
ENSG00000234706 RPL35P3 ENSG00000232015 SLC35F2 MIR602 ENSG00000260233 SET GRIFIN ENSG00000239600 PIH1D2 LINC00662 TAOK1 FLJ46284 SFRP1 TLE3 RALGPS1 LINC00661 XPO1 TMEM267 AL137224.1 PMP2 INPP5B AC009522.1 EPPIN ENSG00000279650
SYN2 GPN2 CFL1P1 DPP9 VIPR1 LONP2 ENSG00000225552 MATR3 PPP2R2C PLK2 FCHO2 ENSG00000249116 ADCY1 ZNF768 ENSG00000196266 RPS17 LOC100422399 NCAPD3 ENSG00000257221 MED21 LINC01416 AC022447.3 SUN1 BUD23 DOCK6
ZBTB20-AS5 MARCHF3 ENSG00000219294 WWOX-AS2 AHI1 MRPL44 LINC01303 P2RY8 NUF2 AC104002.2 DZANK1 SMYD4 ENSG00000283338 EHMT1 TAF1B ENSG00000229550 CCDC185 ENSG00000266865 RNF216 PTBP1 LINC01587 FGFR1 MIR1245A LOC101927358 DNAH2
LINC00334 FASTKD1 TMED10 ADAMTSL3 ENSG00000225071 ENSG00000225992 OSER1-DT ENTR1 MRNIP-DT LIPA PNKD LINC00492 RNU6-500P AP000769.2 ZC4H2 CYP4F8 RER1 BBS1 RPS17P12 S100A14 MTCO1P24 SFRP4 PGAM1P13 RXRG PCED1B
AC024610.2 RAD50 RGS20 ABI3BP CIBAR1-DT ZC3H11A ENSG00000233847 SLC3A1 FBXO43 AL627443.1 ENSG00000250756 FAM228B ENSG00000256157 ENSG00000276521 BCLAF3 RN7SL819P A2M-AS1 HSD11B1 LOC105370769 ENSG00000264920 ENSG00000255293 EEF1E1 ENSG00000232983 PPP4R1 ABTB2
GEMIN5 LOC124903420 PLEKHM3 SLC4A1AP ERICH3-AS1 ENSG00000248397 TTLL3 ZSWIM2 GALNS MTIF2P1 ABLIM3 COPS7B KAZALD1-DT ENSG00000255300 MFAP3 TMEM26-AS1 MED22 KDM5B KDM1B ACAD10 TRIP12 LOC107987282 ENSG00000257331 LOC100288510 RGS16
PXT1 Vault SYNGR2 SCARNA13 ENSG00000248231 LINC01716 TMEM263-DT GLB1L3 F3 SH2D2A WDR24 ELP2 LINC02338 EFCAB11 NOXO1 KIAA1191 FOCAD CCAR1 AC099063.1 ERBB3 CH25H PHLDB1 CNP CNTNAP2 SEC62
LINC02293 HSPA8 CIROZ GVQW3 SLC39A9 NUP107 SETX TTC7B JADE2 ENSG00000248685 NLRP12 RNU6ATAC2P KCNT1 STX17 P2RX6 ZCCHC14 BTN3A1 ENSG00000158747 NFRKB PAG1 RNU6ATAC3P PAPOLA CDR2 PAIP1 SKIL
UTRN FLOT2 FLVCR2 RNY4P18 AP002807.1 DHX40 SAMD8 COL28A1 ENSG00000249738 PPP3CB-AS1 ENSG00000234663 SRCAP ENSG00000273904 MAST4 EFCAB5 UBE2O TMEM92-AS1 MIR205HG ENSG00000261759 AC080129.1 DGKZ NARF-AS2 RN7SL107P LOC124902062 ENSG00000234556
UBASH3A PYM1 RNU7-47P MED13L C2 SPINK4 NIBAN1 LOC101928894 ENSG00000250825 OR1F12P PGAM1P5 ZNF605 SOAT1 ENSG00000249307 RCL1 ENSG00000241462 TMCO4 SCARF2 ENSG00000270099 CDK5RAP3 ARL15 FAU ALPK2 ENSG00000230212 KLHL31
LNCATV NPLOC4 NUDT17 PIP5K1A WDR31 BAP1 PKMYT1 KCTD13 LETM2 ENSG00000272145 ENSG00000234937 SERPINH1 NAT9 CEBPD PSMC5 DENND3 NEUROD4 RBFOX1 LINC02532 COX6A2 FBXW12 LOC107984010 LINC01547 CYP8B1 CLU
ENSG00000243368 RPL31P33 HAPLN3 AC006213.5 AC025265.3 TMPO LOC100288637 ENSG00000227857 RNU6-284P AC005520.5 ZNF682 SUSD1 IFI35 LMNTD1 NAGK MYOF PRLR ENSG00000130201 ENSG00000232354 COLEC10 BCAR3 ENSG00000256056 MRPL30 SIPA1 DPY19L3
PRR18 AC008897.2 AC012358.3 LHX3 ZNF678 MIR9-1HG AC018716.1 WTAP AL160286.2 AARD LINC02985 STAC2 ENSG00000181135 ENSG00000259288 ALAD FAM13A ENSG00000271525 XRCC5 TDRD5 EEA1 SIAE ENSG00000248208 TMEM69 LINC03015 IQGAP1
HSPB2-C11orf52 GYPA H2BC8 MTND5P14 XYLT1 ARL2 AC010997.3 ENSG00000228918 RNA5SP150 STX7 RPS18 RPS2 VMA12 MFRP HHLA2 RACK1 ENSG00000255045 CHCHD2 LINC00871 ATPAF1 SLC60A2-DT ENSG00000255835 EIF2S2 MYH10 ENSG00000247324
ENSG00000249283 RNF145 MIR3691 CAMSAP1 STAG3 RNA5SP40 TPRN GPRIN2 FLT3LG SPATA17 ELOVL1 MSTO1 SSR2 AC108727.2 IL27RA UBTD1 RNU6-593P FARP1 PCBP2 CNTNAP1 PCBP4 ENSG00000213250 DGKH LINC03066 AC113347.4
ENSG00000253216 CLDN25 INTS2 NARS2 ACSF2 RASIP1 KPNA4 RHOBTB3 HOXC6 PEPD ENSG00000233396 H2BC18 HERPUD1 ENSG00000243116 SLC19A2 AL136146.2 AC103739.1 ENSG00000236549 FARSB AL357054.4 ENSG00000231162 ACP6 VASH2 NME1-NME2 BICRAL
USP46 CASP6 EFHB ARHGEF12 AC009248.2 ENSG00000231310 AC015712.1 PXYLP1 DDX28 AC016257.1 AC087277.2 CLLU1 CHST10 AC145207.6 MIR4279 PPIAP46 NUMA1 RAB35 LOC101927131 APPBP2 TRBV5-1 TAAR2 RNU6-450P AC025280.2 ENSG00000273291
FRG1HP FMNL1 IRGC RN7SL37P ENSG00000229299 AC076968.1 PLPPR4 ENSG00000235594 NGRNP4 ZNF396 PGBDF KRABD1 CCDC13 RNU6-607P SPDL1 CRISPLD1 LOC124906712 SERPINB2 RNU6-1069P ENSG00000236621 PDE4D CACNA1E PPP1R42 ENSG00000213667 NOTCH4
LHX2 SMARCD1 ALDH1L1-AS2 ENSG00000254275 RPL35AP14 TRPM2 ALDH1A2 TASOR SEC31A RN7SL713P RAB17 RPL13P11 ADAMTS8 SEMA3E EPHB1 DCAF12 AC011468.5 URM1 LINC01992 HOXC9 ENSG00000237350 SPRTN RABEP1 KY AC015936.2
ENSG00000227702 TTC8 ANXA6 NEMP2 AL355482.1 SLCO1C1 AC004023.1 AC005736.2 SLC35E2B BNIP3P1 ENSG00000255085 LOC124901827 RNU7-170P ENSG00000235347 OAZ3 ELOVL7 LOC105372747 VCL AC242426.2 AC026782.2 AP000692.1 TXNL4B ANHX ENSG00000259307 CASP4LP
CSMD1 LOC105375387 NFIL3 HRGP1 MED13 AC011773.1 COMMD2 LOC124907978 AC113418.1 HCN3 AC132872.3 RPS6KA2 AL031595.3 SOX13 SAMD12 PPIH FAM217A TMEM9 ENSG00000253771 MIR4727 ENSG00000274121 LINC02054 CERS5 ENSG00000240002 TMEM165
RING1 BCAS3-AS1 SEC14L2 C5orf58 ENSG00000241991 AC092800.1 MTERF4 RPL39L USP50 DYNC2I2 SEZ6L2 CCNC ATP5F1B LIMA1 MIR4480 TFPT NFE2L3 PEX16 DRC9 AC139887.1 TBL2 ENSG00000255342 GRIP1 SIPA1L1-AS1 AC034229.4
TMCC1 LINC01508 MARCHF10 HPR TOP2B AP3M2 CP TSG101 PPM1B RNU4-40P PEA15 OR6M2P ENSG00000227363 ENSG00000224367 PELP1 ENSG00000232409 DDX18P2 ENSG00000280064 ZNRD2 LINC02963 TSGA10IP TPD52 ABCA2 TFB1M USP54
RAPGEF6 KITLG FBXL6 ENSG00000227543 TMEM248 LAMTOR2 HPS5 EED MIR4299 ATP5F1AP3 MTND1P16 KLF4 CYFIP1 KLHDC1 USP30 HSF1 ZNF84-DT GABPA ANKMY1 RPL31P21 AC091917.1 ACSL6 PBX1 HTR3B ENSG00000256950
RAB5IF SYN1 MPPED2 ENSG00000226301 BBS10 AC010425.1 AL133320.2 SALL3 ENSG00000222449 ENSG00000250853 KMO ENDOD1 IQGAP2 LSG1 ATP1A2 ATG2B HEXIM2 DKKL1 SLC29A4 ENSG00000254088 EEF1A1P4 SNORA21B MED31 ENSG00000236017 CAPRIN2
ZDHHC21 GTSF1 ENPP2 ASB16 SLC38A6 RN7SL675P OGDHL ENSG00000258802 CR2 ACP7 RASSF8-AS1 GATAD2B SLC26A5 KCTD20 CTBP1-DT RNU6-175P ENSG00000268205 ENSG00000224334 ENSG00000256044 EXOC5 LINC00552 PXN MYDGF ENSG00000260490 NLN
MDM2 ZNF503 CRYZL1 ENSG00000253861 ENSG00000280530 ADRA1B MTERF2 AKAP6 RPL10P7 CISD2 HEXD AJ009632.2 OR13C9 PYY2 ENSG00000253226 ENSG00000257488 RPS27P5 FLJ40288 PC AC124276.1 AC091179.1 MAST2 PCDHB16 INTS5 XIAP
GRM8 AC245884.8 LINC02363 RUSC1 AP005121.2 ENSG00000273750 SCG5 ENSG00000249286 AC068985.1 DMXL2 GCAWKR AL162311.3 EIF2D ENSG00000237586 ENSG00000258691 ENSG00000272554 RN7SL756P ADGRB1 FBXO32 ARL8BP1 GCLC-AS1 IL19 CLDN14-AS1 ACOT6 COTL1
ENSG00000253186 MIR148B LY9 LOC124902629 SLC66A3

Factor: PARP1 (poly(ADP-ribose) polymerase 1)
